Organism: Mus musculus
Source: Enrichr library MGI Mammalian Phenotype Level 4 2024
Set type: genes associated with a phenotype
Resource: http://www.informatics.jax.org/

Genes (22):
Aff1, Bmi1, Cbl, Cd247, Cd3e, Dck, Fasl, Grap2, Lat, Lck, Lcp2, Malt1, Myb, Ncaph2, Nfkbie, Rag1, Rag2, Rhoh, Spi1, Stat5b, Vav1, Was

Set: Abnormal Double-Negative T Cell Morphology MP:0002407
